Set: Temporal arteritis
Species: Homo sapiens
Database: Enrichr library Rare Diseases AutoRIF ARCHS4 Predictions
Set type: genes associated with a disease
Resource: https://amp.pharm.mssm.edu/geneshot/

Genes (200):
STAT5A, ADGRE2, TLR4, THEMIS2, HLA-A, VAV1, NFKBIE, PLEKHO2, STK40, CCR1, FGR, APOBR, CLEC4E, MYO1G, PSAP, EHD1, RIN3, C1QA, TLR2, OSCAR, PPP1R18, PLCB2, TYMP, CXCL16, FCER1G,
VSIR, TRIM25, GNAI2, ITGAX, GBP2, ICAM1, ELF4, HLA-B, EHBP1L1, C1QC, SECTM1, HK3, DHX58, CD40, LAPTM5, LITAF, SPI1, SBNO2, STAT6, ACSL1, WIPF1, LRRC25, NINJ1, CTSH, HCK,
OGFR, MPEG1, CTSZ, MX2, FCGRT, GMIP, WAS, ARRB2, ARAP1, SLAMF7, LSP1, SIGLEC1, CD274, SOCS3, EFHD2, ARHGAP27, RNF19B, PARP12, NCF4, IRF5, SLC2A6, RELB, ZC3H12A, SIGLEC9, GPR132,
TYROBP, CD53, LILRA6, RAPGEF1, ARHGAP45, LILRB1, CTSS, MYD88, PTAFR, ALOX5, NCF1C, MSC, UNC93B1, TRAF1, HELZ2, LILRB3, MAPKAPK2, IL17RA, NFKB1, TNFAIP2, ADAM8, MGAT1, NADK, SIRPA, CYBB,
IL1RN, MMP19, NCF1, CD14, CSF1R, SQOR, VASP, LGALS9, TBXAS1, IL4R, CD4, LYN, MYO1F, PIK3AP1, CYTH1, IFNGR2, PRKCD, AMPD3, AOAH, LCP1, CYBA, NPL, PARP10, CSK, BCL3,
SMAP2, RPS6KA1, TICAM1, SH3BP1, NFAM1, CYTH4, ELL, TOM1, PFKFB3, SLC15A3, MYO9B, TLR8, GRN, ADORA2A, MAN2B1, CCRL2, TGFB1, CCR5, LILRB2, CTSB, LILRB4, HLA-E, IRF1, ARHGAP4, HCLS1,
NCF2, NOD2, IL10RA, PLAUR, IL6R, FERMT3, AP5B1, RASSF5, TNFRSF14, CD68, C5AR1, PIK3R5, APOL3, NFKB2, AQP9, EMILIN2, NLRC5, PILRA, MOB3C, TAP1, LCP2, GPR84, GPSM3, TNIP1, PPM1M,
CD163, IFI30, LILRA3, STXBP2, PLEKHO1, FMNL1, TNFRSF1B, STX11, C3AR1, ADA2, PTPN6, TMEM127, ARHGAP30, PIM3, ADGRE5, GRAMD1A, IRF9, SLC43A2, SPHK1, CEBPB, NCF1B, NCKAP1L, RHOG, TCIRG1, CSF2RB
